# spermatogenic failure 57

Organism: Rattus norvegicus
Source: Rat Genome Database disease ontology annotations
Evidence codes: ISO sequence orthology

A spermatogenic failure characterized by male infertility due to error-prone meiosis of germ cells and spermatogenic arrest at the late pachytene stage that has material basis in homozygous or compound heterozygous mutation in the PNLDC1 gene on chromosome 6q25.3.

Genes annotated directly (37):
- Prok2 (prokineticin 2): ISO from ClinVar PMID:17959774
- Mcmdc2 (minichromosome maintenance domain containing 2): ISO from ClinVar PMID:25741868
- Fgf8 (fibroblast growth factor 8): ISO from ClinVar PMID:25741868
- Nr5a1 (nuclear receptor subfamily 5, group A, member 1): ISO from ClinVar PMID:25741868
- Huwe1 (HECT, UBA and WWE domain containing E3 ubiquitin protein ligase 1): ISO from ClinVar PMID:25741868
- Tex15 (testis expressed 15, meiosis and synapsis associated): ISO from ClinVar PMID:25741868
- Nsmf (NMDA receptor synaptonuclear signaling and neuronal migration factor): ISO from ClinVar PMID:25741868
- Leo1 (LEO1 component of Paf1/RNA polymerase II complex): ISO from ClinVar PMID:25741868
- Ptpn11 (protein tyrosine phosphatase, non-receptor type 11): ISO from ClinVar PMID:11992261
- Nf1 (neurofibromin 1): ISO from ClinVar PMID:29493581
- Asz1 (ankyrin repeat, SAM and basic leucine zipper domain containing 1): ISO from ClinVar PMID:25741868
- Pnldc1 (PARN like ribonuclease domain containing exonuclease 1): ISO from OMIM; ISO from ClinVar PMID:25741868
- Tubb3 (tubulin, beta 3 class III): ISO from ClinVar PMID:25741868
- Sos1 (SOS Ras/Rac guanine nucleotide exchange factor 1): ISO from ClinVar PMID:29493581
- Tex14 (testis expressed 14, intercellular bridge forming factor): ISO from ClinVar PMID:25741868
- Esx1 (ESX homeobox 1): ISO from ClinVar PMID:25741868
- Dcaf12l1 (DDB1 and CUL4 associated factor 12-like 1): ISO from ClinVar PMID:25741868
- Lztr1 (leucine zipper like post translational regulator 1): ISO from ClinVar PMID:17576681
- Klb (klotho beta): ISO from ClinVar PMID:25741868
- Bnc1 (basonuclin zinc finger protein 1): ISO from ClinVar PMID:25741868
- Rbm5 (RNA binding motif protein 5): ISO from ClinVar PMID:25741868
- Dnah7 (dynein, axonemal, heavy chain 7): ISO from ClinVar PMID:25741868
- Atrx (ATRX, chromatin remodeler): ISO from ClinVar PMID:25741868
- Dhx37 (DEAH-box helicase 37): ISO from ClinVar PMID:25741868
- Tcf12 (transcription factor 12): ISO from ClinVar PMID:25741868
- Prokr2 (prokineticin receptor 2): ISO from ClinVar PMID:17054399
- Map2k1 (mitogen activated protein kinase kinase 1): ISO from ClinVar PMID:29493581
- Wt1 (WT1 transcription factor): ISO from ClinVar PMID:25741868
- Mras (muscle RAS oncogene homolog): ISO from ClinVar PMID:29493581
- Spocd1 (SPOC domain containing 1): ISO from ClinVar PMID:25741868
- Otx2 (orthodenticle homeobox 2): ISO from ClinVar PMID:22715480
- Dmrt1 (doublesex and mab-3 related transcription factor 1): ISO from ClinVar PMID:25741868
- Sycp2 (synaptonemal complex protein 2): ISO from ClinVar PMID:25741868
- Ar (androgen receptor): ISO from ClinVar PMID:25741868
- Fancm (FA complementation group M): ISO from ClinVar PMID:18414213
- Gata4 (GATA binding protein 4): ISO from ClinVar PMID:17643447
- Ros1 (ROS proto-oncogene 1 , receptor tyrosine kinase): ISO from ClinVar PMID:25741868

Identifier: DOID:0112338
Synonyms: SPGF57
Parent terms: is a autosomal recessive disease; is a spermatogenic failure
